# NOTCH4 Intracellular Domain Regulates Transcription

Organism: Homo sapiens
Source: miEAA, miRPathDB Reactome mature

microRNAs (14):
hsa-miR-181a-5p, hsa-miR-200b-3p, hsa-miR-200c-3p, hsa-miR-29b-1-5p, hsa-miR-30a-3p, hsa-miR-410-3p, hsa-miR-429, hsa-miR-499a-3p, hsa-miR-499b-3p, hsa-miR-543, hsa-miR-6512-5p, hsa-miR-9-3p, hsa-miR-9-5p, hsa-miR-92a-3p
